Organism: Canis lupus familiaris
Source: Gene Ontology annotations
Aspect: cellular component
Evidence codes: IBA biological aspect of ancestor; IDA direct assay; IEA electronic annotation

Genes annotated directly (7):
- EXOC5: part of, IBA; IEA
- EXOC6: part of, IBA; IEA
- EXOC6B: part of, IEA
- MYRIP (myosin VIIA and Rab interacting protein): part of, IEA
- RAB10 (RAB10, member RAS oncogene family): colocalizes with, IDA PMID:20576682
- SH3BP1 (SH3 domain binding protein 1): colocalizes with, IEA
- STXBP6 (syntaxin binding protein 6): part of, IEA

Genes annotated directly: part of, IEA; IBA (10):
- EXOC1
- EXOC2
- EXOC3
- EXOC3L1
- EXOC3L2
- EXOC3L4
- EXOC4
- EXOC7
- EXOC8
- TNFAIP2 (TNF alpha induced protein 2)

GO term: exocyst
A vesicle tethering complex peripherally associated with the plasma membrane that determines where vesicles dock and fuse. At least eight complex components are conserved between yeast and mammals.
Identifier: GO:0000145
Synonyms: exocyst complex; Sec6/8 complex
Parent terms: is a vesicle tethering complex; part of cell cortex
